Organism: Caenorhabditis elegans
Source: WormEnrichr library GO Molecular Function 2018
Set type: genes annotated to a Gene Ontology molecular function

Genes (15):
- dhhc-8 (Palmitoyltransferase)
- dhhc-6 (Palmitoyltransferase)
- spe-21 (Palmitoyltransferase)
- dhhc-1 (Palmitoyltransferase)
- dhhc-2 (Palmitoyltransferase)
- dhhc-10 (Palmitoyltransferase)
- dhhc-3 (Palmitoyltransferase)
- Y57G11C.33 (Ras modification protein ERF4)
- dhhc-11 (Palmitoyltransferase)
- dhhc-7 (Palmitoyltransferase)
- ykt-6 (synaptobrevin family protein)
- dhhc-9 (Palmitoyltransferase)
- dhhc-4 (DHHC-types zinc finger protein;Palmitoyltransferase;Zinc finger DHHC domain-containing protein 4)
- spe-10 (Palmitoyltransferase spe-10)
- dhhc-12 (Palmitoyltransferase)

Gene set: protein-cysteine S-palmitoyltransferase activity (GO:0019706)
